PD227127
Homo sapiens, Probes & Drugs

Targets (8):
- FBXO3 (F-box protein 3): biochemical pActivity 5.25
- L3MBTL1 (L3MBTL histone methyl-lysine binding protein 1): biochemical pActivity 4.6
- LMNA (lamin A/C): biochemical pActivity 4.75
- MAPK1 (mitogen-activated protein kinase 1): biochemical pActivity 4.95
- MAPT (microtubule associated protein tau): biochemical pActivity 4.7
- NSD2 (nuclear receptor binding SET domain protein 2): biochemical pActivity 5.31
- RORC (RAR related orphan receptor C): biochemical pActivity 4.85
- TGR: biochemical pActivity 4.6
